elongation factor-2 kinase activity
Homo sapiens, Gene Ontology annotations

Catalysis of the reaction: ATP + [elongation factor 2] = ADP + [elongation factor 2] phosphate.

Identifier: GO:0004686
Synonyms: eEF-2 kinase activity
Parent terms: is a calcium/calmodulin-dependent protein kinase activity
Aspect: molecular function
Evidence codes: EXP inferred from experiment; IBA biological aspect of ancestor; IDA direct assay; IEA electronic annotation

Genes annotated directly (1):
- EEF2K (eukaryotic elongation factor 2 kinase): enables, EXP PMID:11015200; IDA PMID:9144159; IEA; IBA
